ZNF772 (zinc finger protein 772)
Homo sapiens, ChEA3 tissue library, fibroblast

Content: genes co-expressed with the factor in samples of this tissue

Co-expressed genes (300):
ZNF8, ZBTB37, C5AR2, ZNF90P3, GPR137C, EIF1AD, ASB18, NMNAT1, ADGRD2, ZNF500, GREB1, EFCAB12, ZNF844, SLC11A1, MRPS17P1, VENTX, NEK4, SLC28A2, INPP5B, RPS6KA5, SLC1A6, ZNF383, PCDHGB8P, ZNF850, IGSF6,
AZU1, KCNG4, DACT3, SCAI, EML2, GEMIN6, DNM1P48, CTD-2028E8.1, RP11-430C7.2, ACOXL, LGR6, ANKRD30B, HAMP, CCDC30, AMT, ZNF431, HINFP, AL354828.1, MPV17L, SCIMP, ATP6V0A2, ZNF556, HELB, FRRS1L, SH2D3A,
SLC24A4, CIITA, FAM221A, ZNF674, C2orf92, NOX5, LAIR1, ZNF506, AP000647.3, NUGGC, SERPINA10, SPIB, CA5A, INTU, ABHD1, RAB37, IRGQ, LINC02210, DDX25, TUBD1, ZFP14, CCDC122, ZNF280D, ZNF675, KY,
PLA2G4D, ZNF490, ZNF587, GOLGA8R, SLC29A4, KLRD1, NCKAP1L, CATSPERG, EFCAB5, ZNF382, KCNB1, ADGRF1, H4C16, ZNF264, IQANK1, C2orf81, LRIG2, KIAA1958, MGAT4C, ZNF623, ZNF891, CCDC24, OR51E2, ZNF780B, PTCHD1,
ZNF329, METTL2B, GTF2IRD2, IKZF3, NIBAN3, DAND5, DNAL1, TMEM266, ACACB, C3orf70, SPN, ZNF445, TCF23, FAM227A, HEMK1, ZNF277, ZNF670-ZNF695, SLC4A8, TAF8, NPAP1P3, CHAF1B, CCL28, GSDMA, RP11-566K19.12, ALDH8A1,
OR7D2, CD6, ZNF835, HAPSTR1, PKD1L2, PRRG4, TRPM7, RDH13, TMEM120B, CDC20B, MORN3, TMEM116, OCLN, CATSPERB, ZNF814, RNFT2, RGPD5, PLEKHD1, PRKN, H4C15, AGBL4, FHIT, E2F3P2, GFOD2, GK5,
SCAND2P, MARCKSL1P2, ZNF557, MEFV, LINC03042, OSBPL10, ZSCAN5A, CTC-281F24.3, MGA, RP13-130D24.1, ODAD1, AGO3, PLIN5, PSPN, ARGFXP1, SLC60A1, ZNF283, MAPT, NLRC3, ZNF793, ACOT11, RP11-307A17.2, ZNF419, ACBD7, SMAD2,
EHMT1, LRCOL1, PPEF2, ARHGAP28, CTD-2245F17.3, LRRD1, ZNF606, PCDHA4, ODAPH, LILRA2, AC110926.4, CNKSR3, LASP1NB, OR2T2, RPP14, SRGAP3, UNGP1, ARGFX, SLAMF6, AARD, PDE6A, TSLIG3C, NOTCH4, ZNF713, H2BC3,
RP11-570L14.1, RP11-288H12.3, ST8SIA1, CYP2B6, CTD-2369P2.10, H4C1, SVOP, AC111200.2, CASP10, CAND1, H4C2, C20orf144, ZGLP1, ZNF292, BORCS8, TSPAN10, PLCD4, PIAS2, GABPB2, MDM4, VTI1A, SUN3, PCDHGA6, ZNF101, H4C13,
RPS12P31, NLRP8, CYP1A2, ZNF785, ZNF562, H2AC12, HSD17B13, ZNF587B, VPS50, U91328.2, CLNK, CTB-159G17.4, H4C11, CCDC125, LNX2, MCF2L2, ZNF781, SYAP1, EMC3-AS1, MAST1, SRL, H2BC2P, ITK, ATP6V0D2, RP11-44D5.1,
BTNL9, ZBTB8A, LRRC57, ICE2, HERC2P9, WDR31, ZNF714, ZNF321P, OR51K1P, CDY3P, HES2, CLN3, XPNPEP3, RIMBP3, ZBTB8B, ZKSCAN3, UBE2Q2P1, ADGRE2, ZSWIM1, PEX26, SMG1P1, APOBEC3A, VSIG1, CCDC142, SHF,
OR2B11, HRK, ASAH2B, MBD5, RP11-58E21.1, ANGPT2, NPHP1, GNB5, ZNF716, RP11-820K3.3, DNAJB14, MED18, SLC16A12, ZNF788P, ZNF347, OR1D3P, OR10J8P, FAM153B, EFHC1, ZNF638, H3C1, SYT17, SLC35A3, TMEM236, HSPA4L
